Organism: Mus musculus
Source: miEAA, GO Annotations indirect mature

microRNAs (2):
- mmu-miR-483-5p
- mmu-miR-7b-5p

microRNA set: protein tyrosine kinase inhibitor activity (GO:0030292)
